Glis2 (GLIS family zinc finger 2)
Mus musculus, DoRothEA, low-confidence levels D and E

Confidence scale: A (highest, curated) to E (lowest, predicted from motifs or co-expression)

Confidence E, positive mode of regulation (1108):
Loxhd1, Adra1b, Map7d1, Ptch2, Cmklr1, Dlk2, Pkdcc, Hdac7, Cmip, Pthlh, Gpr173, Fads3, Wdr1, Habp4, Tyro3, Gpsm1, Robo3, Pdik1l, Dock8, Fgf7, Calhm2, Cnn3, Dennd5a, Dok4, Adgrb2,
Gal, Col5a1, St6galnac4, Nom1, Cc2d1a, Cmtm7, Cnrip1, Pea15a, Plekho2, Mindy4, Ndfip2, Nkapd1, Atp2a1, Ifitm6, Nab2, Vopp1, Bicc1, Ankar, Smim10l2a, Dcn, Rnf112, Poglut2, Vamp5, Dennd4c, Klc2,
Zfp326, Ush1g, Rbpms, Rasgef1c, Rusc2, Chst10, Sobp, Plekha4, Lrrc75b, Trmt61a, Mmp11, Arl2, Kdelr3, Prnd, Sms, Sdc3, Larp6, Gmnn, Nkx1-2, Smad7, Hnrnph1, Jarid2, Cavin1, Tshz2, Nckap5l,
Cdc42ep1, Mfap2, Ppfia2, Lrrn4cl, Prdx1, Rbm38, Pagr1b, Ampd2, Ccdc80, Zfp423, Col1a1, Srf, Fhl3, Spry4, Gdi1, Fbxo43, Nr4a1, Cpne5, Layn, B3gat3, Ifitm2, Sox8, Gpr176, Fkbp10, Gpr162,
Med30, Vwa5b2, Ywhah, Tmem200b, Cul7, Rasd2, Sptan1, Loxl4, Fbxo34, Zfp398, Trim8, Eva1b, Mapk8ip2, Arap1, Plxnb1, Nkx6-1, Pmvk, Rnf11, Col18a1, Arl15, Wnt16, Cx3cl1, Rad51d, Cygb, Fam174c,
Heyl, Sh3pxd2a, Zc4h2, Spire2, Msantd3, 1810055G02Rik, Fgd5, Nbea, Chrnd, Nutf2-ps1, Tspan4, Rhoc, Gdf11, Slc35f1, Gramd1a, Gnal, Tymp, Bach1, Polr1e, St3gal2, Col8a1, Rgs16, Bcorl1, Sv2a, Mtss2,
Tal1, Scn1b, Nelfa, Zfp92, Prickle1, Sphk1, Igfbp7, Gse1, Uap1l1, Fndc4, Il17d, Naaladl1, Napa, Rtn4rl2, Agpat4, Mras, Vav2, Spaca6, Pkn1, Lsp1, Rad51c, Tmem184b, Bin1, Aanat, Pcsk7,
Tmem219, Slc39a4, Plec, Arhgef2, Inafm1, Boc, Inmt, Vash1, Tex14, Cacna1c, Ache, Ddah2, Ecscr, Fcho1, Clpx, Tcirg1, Oaz2, Emp3, Sh3gl1, Glb1l2, Msc, Msx1, Ahctf1, Samd14, Tbkbp1,
Islr, Calcoco2, Slc4a2, Plxnd1, Foxs1, Pheta2, Ranbp10, Arhgap23, Nlgn2, Afap1, Ncs1, Tafa5, Tekt2, Dvl1, Crispld1, Ccdc28b, Fbn2, Mad2l2, Lrrc49, Atp2a2, Tagln2, Ninj1, Nhsl3, Gna12, C87436,
Zfp516, Sparc, Serpine2, Dbn1, Sorcs3, Nfkb2, D1Pas1, Ncam2, Tnfsf12, Arhgef25, Csf1, Plxnb2, Slc26a11, Plekho1, Hspa12b, Ncoa7, Trim47, Ifitm7, Ngfr, Memo1, 5730409E04Rik, Abl1, Gnb3, Ak1, Septin5,
Kcnmb4, Adamts12, Park7, Il17rd, Hspb8, Ier5l, Rasgrp2, Homer3, Kmt5b, Csrnp2, Pitpnm3, Pcgf2, Trim2, Pgf, Ces2e, Tspan7, Csdc2, Chd3, Zbtb39, Galnt16, Tcf4, Prrx2, Rtl8a, Pip5k1c, Arl16,
Jdp2, Snx33, Atp2a3, Golm1, Marveld1, Ccnd2, Dnmt3l, Cmtm3, Tmc6, Lrfn4, Dzip1, Slc39a1, Psmd6, Usp35, Fam120c, Pcolce, Clstn3, Rnf225, Fgd1, Mvp, 2310009B15Rik, Ttyh3, Vegfb, Cables1, Rubcn,
Myo9b, Cox7a1, Pomk, Bok, Cys1, Sec24d, Htra3, Nol4l, Igsf3, Sh3rf3, Triobp, Cdon, Hsd3b7, Ankrd16, Myh9, Pagr1a, Man1c1, Fhip2b, Notum, L3mbtl4, Ephx4, Abr, Gnl3l, Ltbp3, Phlda3,
Jmjd1c, Cic, Tmem240, Armc9, Itga3, Brdt, Fstl3, Cln6, Krt5, Rara, Nme4, Praf2, Arhgef40, Tmprss4, Rasa3, Prelid3a, Lcat, Trip10, Slco4a1, Vwa1, Zfand5, Cd151, Tpbg, Tgfb2, Plcd3,
Foxj3, Pml, Coprs, Srrm3, Rras, Pdgfrb, Hgs, Pelp1, Col8a2, Adamts7, Efhd2, Cpeb2, Col14a1, Kat2b, Fez1, Foxc2, Fam81a, Pdzd4, Gabrd, Kirrel3, Ift43, Tle2, Eeig1, Loxl3, Mad2l1bp,
Mis12, Prr5, Trim34b, Plppr2, Ccdc85b, Septin9, Zfp703, Fgf18, Nrxn2, Shfl, Coro2b, Ror2, Pdlim3, Prph2, Gcdh, Cdr2l, Ccdc8, Zfp65, Ppp1r18, Keap1, Gas6, Fkbp8, Iqcg, Ifitm3, Sco2,
Rhbdf1, Commd7, Gprc5c, Trabd2b, Slc29a1, S100a6, P3h1, Prdm16, Htt, Gpc4, Slc7a8, Ddx3x, Ccm2, Maged1, Slc12a4, Tgm2, Pmepa1, Wnt3a, Col9a1, Myl6, Rai1, Mpzl1, Shf, Arpc1b, Pnkd,
Jam3, Sfrp2, Snph, Isyna1, Septin8, Fam131b, Zfta, Kif1a, Nlrc3, Cd276, Sfxn3, Efnb1, Ifnar2, Ndrg4, Ppp1r9b, Rab11fip5, Wnt11, Fam89b, H1f0, Kcne4, Cadm3, Gsn, Syne1, Scarf2, Srgap2,
Wfdc1, Rhoj, B3gnt9, Rnf24, Dact3, Inhba, Ccdc136, Rai14, Wnt4, D630003M21Rik, Rbl1, Meis1, Dusp8, Eno2, Itm2c, Aspn, Tgif2, Glipr2, Radil, Fmod, Ccl21d, Gpsm3, Dhtkd1, Mgat1, Itgb5,
Tgif1, Pih1d2, Kcnk2, Cacnb3, Lekr1, Ttc9b, Birc5, Klf13, Hic1, Cdc42, Dnah2, Mlxip, Rrbp1, Fsd1, Pitpnm2, Wdr90, Nrg1, Cd34, Arvcf, Dpysl2, Atp5pf, Ctxn1, Col1a2, Tshz3, Suv39h2,
Pinlyp, Kdm2a, Gpr161, Sertad2, Micall2, Rarres2, Ext1, Hcfc1r1, Mllt1, Capn5, Kdm4b, Nacc2, Zcchc24, Pdlim2, Rhoq, Map7, Slc6a9, Vasn, Fbh1, Cdt1, Mageh1, Ces2c, Ripor1, Glt8d2, Agap1,
Fam20c, Nfatc3, Mrgprf, Plekhg2, Mapk8ip1, Gap43, Sfrp4, Mmp17, Ngly1, Mmp23, Zyx, Hhipl1, Vcan, Ptchd1, Med17, Ssh1, Prxl2b, Guk1, Dnajb9, Klhl29, Piezo1, Mgp, Gmeb2, Cntnap1, Stxbp1,
Dock9, Atn1, Crabp2, Mxra8, Tspan15, Tapbp, Usp31, Grik4, Crip1, Ptgfrn, Lama5, Dpt, Stmn3, Mdfi, Htra1, Sugct, Tcf3, Pdlim4, Cnpy4, Hip1r, Casp7, Gli2, Uhrf1, Nfia, Cd81,
Tead3, Fbxo17, Ankrd17, Fam89a, Azin2, Mrc2, Med22, Rab34, Plac9, Cthrc1, Lrrc32, Cxcr4, Plekha7, Plau, Arsi, Cyp21a1, Sipa1, Acbd4, Flvcr2, Ltbp2, Shisa5, Tead2, Zswim4, Igfbp6, Tnfaip8l3,
Flna, Chd4, Lrrc4b, Zswim7, Scara3, Timp2, Dkk3, Lbh, Edar, St3gal4, Pdlim7, Ubtf, Lgals1, Dhrs3, Rbms2, Gdf1, Stx16, Hspa12a, Cyth3, Adamtsl2, Cth, Lpcat1, Eif4g3, Ppp2r5b, Crmp1,
6430548M08Rik, Ptk2b, Kifc3, Aoc3, Gtpbp2, S1pr2, Csrp1, Rarg, P3h4, Mcrip1, Obsl1, Ces2a, St6galnac6, Ankdd1a, Slc9a3, Dclk2, Kcnj12, Unc45a, Itgb4, Plxna1, Adora2b, Rfx2, Lasp1, Nbl1, Kcnn1,
Zfp36l2, Spindoc, Kctd17, Ggps1, Slc22a17, Cgnl1, Samd4, Tns1, Chst14, Fam219a, Ebf4, Cers5, Gfpt2, Dbndd2, Csk, Chmp6, Tubb6, Nat14, Hlf, Grk5, Grhl1, Pdgfa, Crip2, Smo, Ppp1r12c,
Col15a1, Numbl, Lhfpl2, Pdgfrl, Clip2, Cdk10, Bdh1, Bad, Brwd1, Klf10, Vat1l, Bex6, Lgi2, Ehbp1l1, Gna14, Pcdhga6, Mcf2l, Osbpl9, Zfp503, Agrn, Ssbp4, Gata2, Col12a1, Dchs1, Kctd2,
Lzts2, Emilin2, Rassf2, Tfeb, Lag3, Cpq, Dexi, Hexim2, Tsnaxip1, Itsn1, Wfikkn2, Artn, Pcbp4, Gjc2, Dok1, Wnt9a, Dmpk, Chodl, P3h3, Pknox2, Cpt2, Sgca, Klf11, Dact1, Map3k11,
Sorcs2, Krt19, Stx1b, Bcl7c, Fam117b, Shisal1, Tspan11, Kazald1, Cuedc1, Acsl6, Maoa, Snapc2, Slc12a7, Camta1, Colgalt1, Nell1, Efs, Arhgef10l, Meis3, Ces2g, Rgma, Baz1a, Hsd11b2, Apbb1, Repin1,
Mnx1, Slc35e1, Tmem170b, Ly6e, Ifitm1, Slc43a3, Ecm1, Pkig, Thy1, Pcnx2, Plekhh3, Smarcd3, Reep2, Slc33a2, Cntfr, Dpysl3, Ptpa, Ccr10, Irf5, Bend6, Tfe3, Efemp2, Slc19a1, Esr2, Bean1,
Gnai2, Pacs1, Trim36, Zbtb46, Tgfb1, Sema3b, Adra1d, Tmem121, Mfap4, Hs6st2, Ces2b, Cyb5r3, Sorbs3, Atp8b2, Myo15a, Ccn4, Wtip, Klf16, Tagln, Tbcb, Ltbp4, BC034090, Wiz, Vim, Slc25a30,
Bex4, Tmcc2, Fmnl3, Pde1c, Actb, Arfgef3, Dennd2b, Zc3h4, Lix1l, Arid4b, Mmut, Pi16, Nrsn2, Cdr2, Slc25a35, Extl3, Akap8, Tram2, Mcub, Slc16a2, Zfp385a, Acaa2, Cavin3, Pxdc1, Ctsk,
Timp1, Cdc42ep2, Cercam, Msn, Trhde, Ehd1, Vsir, Ggt1, Mn1, Sting1, Fzd8, Paqr9, Arhgef17, Mrpl21, Tmem132e, Rcn3, Col6a2, Trim13, Vps37b, Fbln1, Nutf2, Rela, Ankrd13d, Nenf, Eps8l2,
Tspear, Mlx, Tm6sf1, Chrd, Rusc1, Ubtd1, Clec11a, Tle4, Sgsm2, Mcam, Plpp7, C1qtnf2, Scmh1, Col27a1, Dcaf5, Dok5, Myl9, Ltbr, Ccl22, Atp4b, Kif7, Adamts2, Grik5, Fgf1, Etv4,
Fscn1, Gins4, Kcnk15, Rab11fip3, Lmnb2, Tpst1, Gypc, Haus7, Sema4c, Tln1, Tbxa2r, Loxl1, Mccc2, Dlg4, Kctd1, Ccdc102a, Flot2, Lmln, Dennd2a, Itgb1, Vkorc1, Adgre5, Vps4b, Lmna, Angptl2,
Tmem54, Pdgfb, Zfp853, Faim2, Grin3b, Mmp15, Pcp4l1, Unc5b, Ngf, Mbp, Arhgef10, Pdcd4, Bahcc1, Slc12a5, Aebp1, Ccl21b, Brsk1, Creb3, Aopep, Bgn, Ncoa5, Nkx6-3, Cabp1, Ephb2, Lrp3,
Loxl2, Syde1, Lsm2, Fyttd1, Adamts8, Rpn1, Ccl21a, Vezf1, Pfn2, Ano1, Map1a, Thbs2, B4galnt1, B3gnt7, B4galnt4, Slc39a13, Cdh11, Ercc2, Gpr153, Actn1, Ptp4a3, Slc22a3, Sema4b, Nacc1, Zfp428,
Lpcat3, Hrh1, Fgfr1, Fblim1, Atxn7, Synpo, Gdnf, Nek6, Myo1c, Flot1, Fam43b, Garem1, Rtl8c, Rilpl1, Camkk2, Lyrm2, Crtc3, Bcar1, Tpm2, Dnaaf9, Ankrd13b, Serpinh1, Ccdc9, Osbpl5, Hsf4,
Lpin1, Emilin1, Msi2, Fosl1, Tspan9, Thoc7, Egflam, Tlcd5, Cd99l2, Arhgap27, Tmem190, Lrp1, Nrgn, Arhgap22, Kiz, Kirrel1, Ptch1, A4galt, Gas7, Dab2ip, Nrm, Mafk, Aqp1, Kcnj2, B4galt2,
Tnxb, Niban2, Tcf7l1, A430005L14Rik, Ndufs1, Kcnn3, Fam110b, Slc15a3, Cbx6, Nfasc, Pde4a, Sohlh1, Cfap99, Gmds, Gck, Col6a1, Antxr1, Fn1, Tnfaip2, Phldb1, Alx3, Ski, Plat, Adgra2, Rtl8b,
Ptgir, Kank2, Slc31a2, Tgfb1i1, Mccc1, Arsj, P4ha2, Stx1a, Fgfrl1, Plcb3, Prn, Slc6a19, Ces2f, Chpf, Zfp219, Hoxb2, Gjb2, S1pr1, Ttf2, Cxxc5, Syndig1, Rasl12, Sod3, Klhdc8b, Arfgef2,
2310022B05Rik, Chst1, Cers1, Tgfb3, Sulf1, Tle5, Pcdhb15, Jun, Tppp3, Fkbp5, Spred1, Cpxm2, Rab3il1, Palm, Cdc42ep5, Nacad, Wdr86, Chst3, Kcnq1, Lrrc75a, Nav1, Dusp5, Isg15, Brsk2, Trim34a,
Ppp2r2c, Dock6, Kif13b, Dlgap4, Ptbp1, Flnc, Ahdc1, Ccl2, 6430571L13Rik, Ccl21c, Atosa, Msln, Slc51b, Arid5a, Nmb, Col4a2, Cdh2, Card19, Selenow, Creb3l1, Ptgis, Sipa1l3, Samd11, Slc39a11, Oaf,
Kcnh8, Foxp4, Synj2, Mcph1, Rer1, Igfbp4, Zbtb47, Nfatc1
